# meiotic DNA double-strand break formation

Organism: Bos taurus
Source: Gene Ontology annotations
Aspect: biological process
Evidence codes: IBA biological aspect of ancestor; IEA electronic annotation; ISS sequence or structural similarity

The cell cycle process in which double-strand breaks are generated at defined hotspots throughout the genome during meiosis I. This results in the initiation of meiotic recombination.

Genes annotated directly (6):
- HORMAD1 (HORMA domain containing 1): involved in, ISS; IEA
- IHO1 (interactor of HORMAD1 1): involved in, IEA; IBA
- MEI4 (meiotic double-stranded break formation protein 4): involved in, IEA; IBA
- REC114 (REC114 meiotic recombination protein): involved in, IEA
- SPO11 (SPO11 initiator of meiotic double strand breaks): involved in, IEA
- UCHL3 (ubiquitin C-terminal hydrolase L3): involved in, ISS

Identifier: GO:0042138
Parent terms: is a DNA metabolic process; is a meiosis I cell cycle process
